Disease: AUTISM, SUSCEPTIBILITY TO, 15
Species: Homo sapiens
Database: DisGeNET, all sources
UMLS: C2677504
Class: Finding

Score 0.3 or more (8):
CDK8, NONO, POLR2A, SMARCD1, WDR37, FBXW11, SIN3A, AUTS2

Score 0.1 to 0.3 (1):
- CNTNAP2 (contactin associated protein 2)
